microRNA set: gastrulation with mouth forming second (GO:0001702)
Species: Mus musculus
Database: miEAA, GO Annotations indirect mature

microRNAs (73):
- mmu-miR-1187
- mmu-miR-1198-5p
- mmu-miR-122-5p
- mmu-miR-129-1-3p
- mmu-miR-129-2-3p
- mmu-miR-146b-5p
- mmu-miR-149-5p
- mmu-miR-15a-5p
- mmu-miR-16-5p
- mmu-miR-17-5p
- mmu-miR-181a-5p
- mmu-miR-183-5p
- mmu-miR-185-5p
- mmu-miR-19a-3p
- mmu-miR-19b-3p
- mmu-miR-1a-3p
- mmu-miR-1b-5p
- mmu-miR-200a-3p
- mmu-miR-203-5p
- mmu-miR-223-3p
- mmu-miR-23b-3p
- mmu-miR-24-3p
- mmu-miR-26a-5p
- mmu-miR-27b-3p
- mmu-miR-297a-5p
- mmu-miR-29b-3p
- mmu-miR-301b-3p
- mmu-miR-3071-5p
- mmu-miR-3086-3p
- mmu-miR-30e-5p
- mmu-miR-324-3p
- mmu-miR-335-5p
- mmu-miR-340-5p
- mmu-miR-34b-5p
- mmu-miR-362-5p
- mmu-miR-3971
- mmu-miR-434-3p
- mmu-miR-466a-5p
- mmu-miR-466b-3p
- mmu-miR-466c-3p
- mmu-miR-466d-5p
- mmu-miR-466e-5p
- mmu-miR-466f-3p
- mmu-miR-466h-5p
- mmu-miR-466i-5p
- mmu-miR-466j
- mmu-miR-466k
- mmu-miR-466l-5p
- mmu-miR-466m-3p
- mmu-miR-466m-5p
- mmu-miR-466n-3p
- mmu-miR-466n-5p
- mmu-miR-466o-3p
- mmu-miR-466p-3p
- mmu-miR-466p-5p
- mmu-miR-467f
- mmu-miR-503-5p
- mmu-miR-5098
- mmu-miR-511-3p
- mmu-miR-532-3p
- mmu-miR-541-5p
- mmu-miR-669a-3-3p
- mmu-miR-669a-3p
- mmu-miR-669m-3p
- mmu-miR-669m-5p
- mmu-miR-669o-3p
- mmu-miR-673-3p
- mmu-miR-680
- mmu-miR-690
- mmu-miR-709
- mmu-miR-758-3p
- mmu-miR-7b-5p
- mmu-miR-9-5p
